microRNA set: regulation of opioid receptor signaling pathway (GO:2000474)
Species: Homo sapiens
Database: miEAA, GO Annotations indirect mature

microRNAs (86):
hsa-miR-122-5p hsa-miR-1224-5p hsa-miR-1249-5p hsa-miR-1277-5p hsa-miR-1298-3p hsa-miR-1321 hsa-miR-149-3p hsa-miR-190a-3p hsa-miR-1914-3p hsa-miR-2355-5p hsa-miR-3120-3p hsa-miR-3144-5p hsa-miR-3145-3p hsa-miR-3179 hsa-miR-3191-3p hsa-miR-3202 hsa-miR-335-5p hsa-miR-342-5p hsa-miR-3652 hsa-miR-369-3p hsa-miR-374a-5p hsa-miR-374b-5p hsa-miR-3915 hsa-miR-3928-3p hsa-miR-3936
hsa-miR-410-3p hsa-miR-4430 hsa-miR-4450 hsa-miR-4476 hsa-miR-4510 hsa-miR-4533 hsa-miR-4651 hsa-miR-4652-5p hsa-miR-4664-5p hsa-miR-4667-5p hsa-miR-4689 hsa-miR-4700-5p hsa-miR-4716-3p hsa-miR-4723-5p hsa-miR-4728-5p hsa-miR-4739 hsa-miR-4751 hsa-miR-4756-5p hsa-miR-491-5p hsa-miR-5004-5p hsa-miR-5011-5p hsa-miR-5191 hsa-miR-5194 hsa-miR-545-3p hsa-miR-5692b
hsa-miR-5692c hsa-miR-5698 hsa-miR-608 hsa-miR-6083 hsa-miR-609 hsa-miR-6127 hsa-miR-6129 hsa-miR-6130 hsa-miR-6133 hsa-miR-637 hsa-miR-6737-5p hsa-miR-6738-5p hsa-miR-6742-5p hsa-miR-6747-5p hsa-miR-6756-5p hsa-miR-6766-5p hsa-miR-6782-5p hsa-miR-6785-5p hsa-miR-6794-5p hsa-miR-6797-5p hsa-miR-6810-5p hsa-miR-6812-5p hsa-miR-6819-5p hsa-miR-6825-5p hsa-miR-6857-5p
hsa-miR-6858-5p hsa-miR-6870-5p hsa-miR-6876-5p hsa-miR-6883-5p hsa-miR-7106-5p hsa-miR-7111-5p hsa-miR-7155-5p hsa-miR-766-5p hsa-miR-8089 hsa-miR-92a-2-5p hsa-miR-96-5p
